Organism: Homo sapiens
Source: ChEA3 tissue library, muscle
Content: genes co-expressed with the factor in samples of this tissue

Co-expressed genes (300):
IRX2-DT, NFATC4, CDIPT, MRGPRF, C9orf50, SGSH, SSH3, FGFR1, MXRA8, FOXF2, MROH6, CLDN23, CCDC102A, GPSM1, FKBP8, ROR2, PIK3R2, NR2F1, EVA1B, PLEKHO2, ORAI3, ANKRD53, TRIOBP, NKX6-1, BBS1,
PRRT1, LTBP4, SOCS1, TCF21, ADM, ADAM33, IRF2BPL, PNMA8B, ZNF837, TMEM129, OSBPL5, PGM5P4, GRN, CD81, QSOX1, MGAT4B, PIGQ, NUMBL, GJD3, MEIS3P1, TMEM200B, OSR2, HPS1, CAMK2N1, TWIST2,
GPR108, FAM86GP, WNT5B, SPON2, MTCH1, EPHB6, CACNB3, NBL1, LZTS2, SIX5, IGFBP4, MED29, EHMT2, C8orf82, GDF10, PRSS12, ZFYVE21, ARAP1, LBH, RECK, FNDC11, TOR4A, NRSN2, ATP8B2, CORO1B,
MMP2, LRP10, LRRN4CL, B3GALT4, EGLN2, PRRX2, PGAP6, IDUA, WNT2, MAPK7, PODN, IER5L, HMG20B, MEIS3, ZFP36L2, NADK, TWSG1, IFT140, GRK5, TMEM35A, DGCR2, RP5-1024G6.9, PCOLCE, EML3, TIMP2,
ZNF775, MXD4, TMEM259, FOXF1, TMEM115, TMEM240, KCND1, HR, PERP, RARG, RSPO1, FOXQ1, PLPP3, RAB3IL1, EMILIN1, ZNF580, SPATC1L, CTSK, SHKBP1, GRINA, PCED1A, CLIP3, RP11-579D7.8, C1S, CLCN7,
ELANE, NHLRC4, VAT1, PRDM6, MAN2B1, TMEM198B, GPNMB, DVL2, AMDHD2, BDKRB2, ADGRD1, PCSK4, PGLS, TSPAN4, B3GNT9, PIANP, ZDHHC1, SSBP4, NTN1, VASN, BTBD2, SLC67A1-AS, DPP7, HSD17B14, CYBC1,
PEPD, TRAF7, NPM2, BMP4, STAT6, TPGS1, CDC14B, CPLANE2, CYB5R3, LAYN, C1R, SMAD6, EFEMP2, F2RL2, CLIC6, ZBTB22, SDF4, RETREG2, CPE, PIP5K1C, SAMD4B, SLC39A13, ARTN, SLC26A11, CPT1C,
OPRL1, SCAP, MFAP4, ADAMTS8, SLC75A1, G6PD, FZD2, SERPING1, MICALL2, TMEM51, MYO1D, DGKQ, GUCY1B1, C14orf132, AC018755.16, MDGA1, PLXNB1, SMPD1, EPS8L2, GLMP, RHBDD2, ABHD12, TSC22D4, IP6K1, GTF2IP4,
SCAMP4, CD248, NAGLU, MOSPD3, BBLN, RBM15B, LRRC75B, ZNF219, LLNLR-271C9.1, BASP1, RUSF1, NSMF, RHBDL1, GPR137, ADGRA2, TMEM98, ARMH1, RHBDF1, WFS1, ABCC1, LDOC1, SCARF2, CDK9, FNDC4, HS1BP3,
CDC42EP4, TMEM119, AC234582.1, CPNE1, SOD3, INTS5, CRYGN, TRIP6, SPATA20, MAP3K12, PLD3, TUBG2, PCDHGA12, ADH5, CBLN3, SNX33, PTK7, MAPK3, RP11-18O15.1, ABHD8, RAB34, DOK4, LRRC14, C17orf100, SLC25A1,
S1PR2, SHROOM1, SLC10A3, WFIKKN1, CNP, ZDHHC8, RTL8C, FAM107B, CAPN5, RARRES1, IQCE, ABR, ATP6V0CP3, RPS6KA2, CTSA, ITPKC, SHISA5, GJC2, WIZ, CES1, HABP4, ABL1, METRNL, PCNX3, RP4-640E24.1,
STK36, ARSA, SEMA3B, CAPN1, DEAF1, CBX6, SORBS3, SPG21, FAM180A, EXOC7, SMIM1, PALM, NAALADL1, PPM1M, MAPK10, TEX29, KANK2, RP11-100G15.7, RBCK1, CYGB, COQ8B, EEIG1, HDAC7, SLC35B2, PPP1R12C

Transcription factor: TBX2 (T-box transcription factor 2)
